# neuron projection development (GO:0031175)

Organism: Drosophila melanogaster
Source: FlyEnrichr library GO Biological Process GeneRIF Predicted zscore
Set type: genes predicted for the term from their co-expression with genes already linked to it

Genes (53):
Acn, AGO1, babo, brat, bun, Cap-H2, chn, Cirl, DCP2, DIP2, drl, EcR, Eip75B, elav, emc, Eph, ewg, Fak, fs(1)h, fz2, Gprk2, heph, jing, Kdm2, kug,
Lar, mle, Pc, Pcf11, PDZ-GEF, PlexB, pod1, Psi, Rbfox1, RhoGAPp190, robo1, S6kII, sd, Sema1a, Sema2b, spen, Src42A, stan, tara, TBPH, Ten-a, Toll-7, unc-13, unc-5, wdb,
Wnt5, zfh2, Zyx
